Organism: Arabidopsis thaliana
Source: Plant Cistrome DAP-seq (O'Malley et al. 2016) (part 2 of 2)
Assay: DAP-seq on PCR-amplified, unmethylated leaf genomic DNA
Peaks: 13804
Target rule: peak summit from 1,000 bp upstream to 200 bp downstream of the gene start

Genes with a peak near their start, continued:
AT2G25950, AT3G56350, NUDT24, MO1, AT4G33610, HSBP, HCF173, AT5G38250, AT4G08280, AT5G51055, AT2G22530, BAM3, AT3G07830, AT2G32500, AT2G14500, HIR2, AT2G19700, AT5G09560, AT4G18820, AT3G15351, AT3G45220, UXS3, AT2G44930, AT3G22968, AT1G02575,
AT3G20160, TSO1, AT5G49470, HSP18.2, PQL3, AT1G77150, LCR50, AT1G02570, TUB4, DET2, AT2G41040, MYB64, ESL1, AT4G30240, AT3G48020, AT2G28440, RLP20, AT5G17980, AT3G60410, AT5G46460, NAC052, SAMBA, AT5G38210, AT4G39300, AT1G72290,
CIPK13, AT5G44550, SPS2F, ISA1, AT3G28270, AT3G04903, LECRKA4.2, AT5G66930, AT1G54095, AT1G51130, AT4G36988, AT4G37030, HA4, RPN1A, AT3G30705, AT5G38570, RABB1a, UBP7, ERCC1, AT5G07610, AT5G26260, UXS5, AT1G79210, AT3G53365, AT1G11572,
AT5G51830, IPT2, AT2G19893, AT5G18220, AT3G61750, AT4G15050, AT5G25330, AT4G10410, AT1G60720, XK-2, HB1, AT2G35480, AT3G48400, RGF9, AT4G30030, AT5G65660, SEC15A, AT4G35360, AT5G18920, AT2G40200, ACC2, AT5G45428, FIP2, AT2G16460, FLK,
AT5G62840, AT1G76780, AT1G55615, PLC9, AT1G53705, AT1G52490, AT1G28040, AT2G43930, AT3G19310, CP12-2, MIR842, PLAT1, TMN6, AT1G03670, GATA19, AT5G60000, AT4G17650, AT1G51650, AT2G12290, AT2G35945, AT1G23450, AT3G59480, AT2G35420, SmD3, AT3G05260,
AGL83, CYP96A11, ZIP7, LCR76, AT1G66130, AT5G56820, RPN1B, AT2G18917, AT3G62270, AT4G02870, MRH6, XTH26, AT4G10596, AT4G05620, AT1G04090, AT5G63820, AT3G19330, FH19, AT1G63510, AT4G09775, AT1G26380, HO4, AT3G29310, AT5G18850, TFIIB,
GAUT2, AT1G06925, AT1G73602, AT1G61610, MIR172d, AT1G78750, AT1G58245, AT3G53650, AT3G22415, AT1G58120, SAUR20, AT4G03220, AT1G55070, NAC090, AT1G60380, AT3G55920, MRL7-L, AT4G09970, AT2G34200, AT3G54040, NAC017, AT4G16355, FBX2, ABCC7, AT5G57345,
KUP7, DGS1, AT1G03990, AT1G78990, RALF1, AT5G22870, AT4G21630, SAUR22, AT2G03460, IDL1, AT3G22720, AT3G04270, THH1, AT3G63320, AT5G60530, AT5G43390, AT1G53120, AT5MAT, AT1G66810, AT4G19090, AT4G14530, AT4G13500, AT5G45573, AT5G13500, AT2G19890,
AT4G20210, AT2G41730, AT1G61475, HVA22D, MC5, LHCA3, RPS17, AT3G28956, AT3G18620, AT2G34230, AT1G06650, AT1G69790, PGSIP1, AT4G05380, RKD4, TED6, NACA5, CB5-C, AT5G10620, CIP1, AT3G49051, HCD1, AT4G34730, CYP710A1, DUO3,
MEB1, AT2G20463, PP2C52, PCB2, AGO3, AT3G18880, WRKY31, GIF2, AT1G53980, AT5G56690, TIL, LAP3, AT5G54370, AT2G38150, CYC1BAT, DEL2, AT3G15290, AT1G65295, AT1G04340, PSAH2, AT1G66940, AT3G12850, AT2G32470, IRE, SAUR23,
ATL6, TOP1BETA, MIR859, AT5G62300, AT5G27920, AT1G07440, NTL, SK5, SPP2, AT1G31390, PYM, AT3G03790, AT4G37920, AT2G41600, AT5G03668, AT1G68526, CDG1, AT1G77840, AGL51, AT3G49190, AT2G34224, SDN2, PBD2, AT3G13335, AT1G29370,
AT5G24000, AT1G53640, AT1G48510, MIR774a, AT3G15040, GSTU25, AT2G32430, AT4G09940, MAPKKK16, AT4G37175, PFS2, NIP1, AT1G32920, CYP88A3, FHY1, AT1G60505, AT3G26880, AT1G07985, SOS4, CRF5, AT4G34170, CYP94D1, AT1G19410, ROPGEF14, ARI12,
LCR17, AT1G56540, SNRK2-8, AT3G03852, AT4G17140, AT3G53250, AT1G14310, AT1G76892, HDG7, AT1G43665, COR413-PM1, NAC071, AT1G49150, AT1G31550, AT3G52700, AT1G30660, AT5G14980, CRK23, APS2, CPK22, ATRER1C1, PSKR2, ABCB11, PMR5, PMP22,
EMB1270, AT3G10320, HSP60, CRD1, AT1G61270, FLC, ARAC5, AT2G01560, AT3G24570, AT5G10580, AT1G05510, IRX15-L, BGAL9, AT4G08895, XTH17, AT1G54640, AT4G30330, AT1G17300, AT2G02720, SK9, ABCB13, AT2G15695, AT5G23710, MAP65-8, AT5G54340,
AT2G29220, AT1G27000, AT3G05835, SK7, AT3G11964, AT1G27270, SPT, HDH, RBOHB, AT3G04200, AT1G28610, RCI2B, GAUT7, AT5G60060, MYB40, MAP2B, AT1G76200, ABCI1, SAUR29, AT1G53023, AT3G01270, AT1G77480, PKS2, AT2G27060, AT5G20660,
PMT2, AT5G03580, AT1G20250, AT5G05230, AT4G27050, AT1G49900, AT2G21820, AGP6, AT5G16930, MGD1, QUA1, AGL55, AT1G71280, EXPA24, AT1G64010, AT5G16090, ATCHX5, YUC7, CYP709B2, AAP3, AT4G03370, CRK31, AT5G65240, ATAF2, RHM3,
AT3G04780, AT4G18100, AT1G02300, AT1G73710, AT1G07460, CYP86C1, AT1G34490, AT5G46710, AT1G19620, AT5G45430, GNL2, AT2G28570, AT5G64190, AT4G08450, AT3G45070, CAM3, CYP86C2, PARVUS, AT3G50610, emb1417, AT4G25070, AT3G02430, AT4G22580, AT2G21480, RMR1,
AT3G58250, AT2G34890, AT5G63690, AT5G24880, UTr7, AT1G23460, AT3G22350, AT4G28300, SVL5, AT2G19710, AT1G02650, AT2G46190, AT1G49390, AT2G32820, AT4G30310, AT3G58330, GCL2, AT1G72350, AT5G08391, AT2G35900, GSTU22, bZIP42, AT1G70120, UBP14, AT3G16210,
AT5G01070, CYP71B38, AT1G23710, AT3G13230, AT1G73875, WOX10, RBL4, PPR336, AT5G09850, AT1G62320, COBL11, DWA2, AT1G67856, GAE2, AT5G13380, AT5G05910, AT1G79570, RALFL19, LTL1, AT4G34220, JP630, AT3G30805, JAC1, LEA3, AT2G24250,
AT5G43240, AT1G16858, AT4G15810, AT3G47610, EMB3119, AT2G21760, AT5G35690, AT5G39330, NAC057, AT1G07400, CAX1, AT4G09120, AT5G23160, PHB4, AT2G40860, AT1G75070, AT3G48790, ENA, NFU4, AT2G34610, AT1G12850, AT4G29030, WAG1, AT5G06930, AT5G58450,
NYC1, AT3G04540, AT5G38240, AT1G62630, CEP3, AT3G08610, CYP96A8, AT5G64480, AT5G55780, NBR1, AT1G78110, AT1G63520, RNR2A, AT1G23120, AT3G53320, AT2G44500, AT2G19310, AT2G19000, AT2G19120, AT3G23325, AT2G29250, DEAR2, AT4G19770, emb2731, CLE1,
AT5G04267, TRM6, AT5G54450, AT2G32730, AT4G15820, AT5G48690, AT3G04050, UBQ9, DLAH, AT3G16930, AT2G38390, PRORP3, CAL, AT1G51402, AT3G58400, AT3G05440, CLE10, CML30, MIR416, AT1G10780, AT2G27940, CPT, TPS02, AT2G24550, HSP70,
AT2G07140, AT1G16770, AT4G12735, AT2G29300, AT4G08740, SOT12, AT2G44330, AT4G11680, AT4G14225, AT4G22485, AT1G49350, AT5G44300, AT1G56380, AT1G26970, GAPC1, AT3G28190, AT3G11640, AT1G63730, AT3G15111, AT5G54820, TIM17-1, AT3G63290, Hsp70-2, MLO13, PIMT2,
AT5G45740, AT2G18876, CPK20, AT5G25930, AT1G23700, RPL12-B, AT5G53592, SCPL7, AT1G17345, CRK26, AT3G58220, GSTU14, AT2G32880, NAC024, AT1G29950, NAP7, AT5G39010, AT2G24680, MIR172b, GFAT, AT4G21780, NRT1.7, AT4G30650, AT5G53640, AT1G53325,
AT5G17970, AT3G54970, AT2G25970, AT3G45710, AT2G33620, MEE47, CRK12, CYP89A3, AT3G52320, AT3G08520, AT1G09170, AT1G03740, AT5G26114, DRT112, OHP, AT4G26375, APA1, AT3G28918, AT4G39952, AT3G09320, AT2G29820, AT5G13140, AT5G51180, AT4G12930, ATOEP16-4,
AT3G08620, AT5G33370, AT1G33530, CRS1, NAC095, ABCB3, SWI1, CYP86C4, AT1G22750, PyrD, NIP3;1, AT3G46070, AT2G29360, AT2G05910, AT3G59455, ABCC3, AT3G25573, AT1G78820, AT4G32785, AT5G51360, AT1G28930, AT3G49340, AT4G17260, LIN2, AT1G05330,
PUB43, SLD5, AT1G64510, TS1, ATL43, AT1G53790, AT3G59620, AT2G18196, AT1G29465, AT1G62150, AT3G05625, EMB1030, AT3G03270, AT4G19900, ABCC10, TPR12, AT1G26800, AT3G24580, AT1G73950, AT3G27030, RALFL20, AT1G47390, AT4G08485, AT5G46060, AT1G29380,
PAA2, AT5G40690, AT4G12600, CAF2, ABCB12, UBC29, AtCDC48B, BGAL15, XTH19, AT4G39020, BAM5, AT5G15853, AT2G17190, AAP2, AT5G02140, AT1G21520, AT3G50290, AT4G13220, AT4G23090, AT5G01075, AT1G44830, AT3G13900, AT3G16510, AT1G28590, AT2G04900,
AT5G36190, MMH-1, AT1G67130, AT1G78940, AT2G16360, AT5G44990, AT1G57720, AT3G60560, AT1G27050, AT3G20978, AT1G21528, AT4G28815, MIR822, AT3G59160, BAT5, MC9, AT5G51260, SRO3, AT1G76010, ASL1, AT4G26582, UBC33, AT1G58070, AT3G18960, CESA4,
RLM1, EBS3, AT5G55350, AT4G01703, ATCES1, ASHR2, EMB175, AT5G41320, XTH32, GSL8, CRK7, AT1G01640, AT3G59260, AT4G14815, AT1G52220, AT2G46995, MES15, AT1G34070, ATCSLA15, AT1G32880, AT5G03450, SAL2, AT3G14520, PHOS32, MEF14,
AT5G64855, MTM1, AT4G35220, AT3G20710, ATNTH1, AT3G13845, AT4G28150, AT4G33660, AT5G53960, AT1G20170, AT3G04600, RABA1c, AT1G49730, PMS1, AT3G06890, NFS1, CPK18, AT2G31345, AT3G24255, AT5G05880, AT3G61755, AT5G60520, AT3G19508, AT1G61760, HSP70T-2,
MAP1D, AT3G56410, AT3G61111, AT2G44090, AT5G02385, BGAL8, AT1G66820, UBQ12, EMB2217, PD1, HMGB1, AT1G53030, EC1.3, AT5G49320, AT4G01180, AT5G28210, AT2G45406, AT1G19390, AT1G64920, SNOR37-2, MPPalpha, AT5G24240, TRM30, AT1G56555, AT4G21020,
AT1G14225, ACYB-2, AT5G14890, BGLU5, AT4G00520, AT5G41740, QWRF7, VEL1, AT2G35605, AT1G27700, AT1G16905, AT4G10880, AT4G37409, BHLH100, AT2G40780, MYB31, ACOS5, AT2G34370, AT1G18900, AT2G39790, AT5G24040, cPT9, AT5G65274, AT4G00350, AT3G10440,
AT5G06610, AT1G64360, ABCA12, DCAF1, AT5G10278, AT4G11340, AT3G45040, AT1G60460, AT5G02170, AT1G66920, AT3G53294, AT4G08640, AT1G20240, AT1G24230, AT1G73110, AT3G07500, RAB1A, AT1G58170, AT1G10800, AT4G01535, AT3G01430, DG1, AT2G07362, AT5G39490, AT3G60050,
AT1G26680, AT3G25580, AT5G60750, AT2G39160, UGE3, AT3G16350, BZIP24, AT2G15500, AT4G08351, CUL3, AT1G76770, AT3G23330, AT1G17430, AT2G05420, AT5G07600, AT3G59250, AT1G05700, IMPA-6, AT5G24840, AT2G25510, AT1G61640, AT1G45688, CKB4, LOS2, AT4G33490,
AT1G57690, PEX11D, AT3G60080, AT5G49640, UBP6, SPL4, PRK5, AT2G19410, AT2G39960, AT1G52300, AT1G53620, BAT1, AT4G20095, CYCD7;1, AT1G01180, AT3G53400, OBP2, PUM23, GIP2, AT1G63550, AT5G58412, AT3G09330, CYP71B34, DEG9, AT3G43750,
AT5G28320, AGL30, AT3G49810, EDA36, AT5G56670, DCL4, MUB1, CYP706A7, GEK1, AT1G34420, AT1G75060, AT3G11350, STP6, AT5G11700, AT5G01880, AT5G51110, AT5G47620, YKT61, PTAC16, AT4G21215, AT2G20380, AT1G64320, AT1G23510, AT2G14850, AT5G23840,
SEF, AT3G19610, AT5G56350, RPL24A, AT5G46780, AT5G41750, AT2G41780, UCP2, AT1G50930, AT5G26300, CYP96A3, AT1G16000, TPK4, AT4G33150, AT2G15128, AT1G77932, AT2G08986, CRF7, AT5G19810, AT3G07070, AT5G26760, AT5G52420, OFP8, AT3G13680, AT4G31136,
AT4G22380, AT4G23515, AT1G71290, AT3G26730, AT5G23540, AT2G42300, ZAT11, AT4G27890, AT3G47910, TBL43, AT5G14011, AT5G09770, AT5G50115, AT3G07640, AT3G08740, BIM3, PEX3, DOX1, AT5G38396, AT3G48344, AT5G26640, RPT5B, HSP93-III, HEMB1, MEE34,
UGT87A2, AT3G52330, AT5G52882, AT1G74060, AT5G41110, GA2OX8, AT4G36580, PHOT1, AT2G29930, AT4G16710, GRF8, AT3G23470, PRA1.B6, AT1G52330, YSL2, AT5G20060, AT2G22200, AT4G38870, AT5G06970, AOX1B, AT1G52618, TUA5, AT1G04910, AT5G06520, ATG8E,
maMYB, AT3G26130, CASP4, AT2G19920, AT1G51890, AT5G17950, AT5G01010, AT1G50070, AT2G34030, PUB15, AT5G38490, SNI1, AT2G45720, AT3G59840, AT4G10680, AT1G33010, AT2G27310, AT2G02970, AT1G48610, AT1G33050, AT1G27260, AT5G21105, PBG1, AT5G67385, AT3G08990,
AT3G28690, AT3G10930, AT1G49140, AT5G57820, AT2G36860, AT5G28931, PBB1, AT1G52615, AT5G27310, AT3G56160, AT1G13310, AT2G02410, AT1G62950, SIS3, AT1G50440, AT2G29870, AT3G25577, AT1G15230, GTE3, AT1G03440, AT5G53490, AT1G66460, AT3G12545, SK42, AT3G05741,
AT1G61360, CPK14, AT4G21250, AT2G30550, AT3G61500, AT5G35950, HEMA2, RRC1, AT1G29640, AT2G18670, AT3G48980, RR20, AT3G11560, AT5G06190, Haspin, AT1G50690, AT4G20420, AT3G48880, AT1G62935, AT4G04090, AHP2, SAG29, AT3G43850, AT1G19040, AT1G34570,
AT1G69630, EMB2107, PHB5, AT1G06148, AT4G25290, AT4G23580, AT1G71940, EXPA11, AT1G61470, GATB, AT2G32645, AT1G35040, MYB49, SDH1-2, AT5G09290, AT3G04140, KINESIN-13A, AT1G14250, RFC1, AT3G19300, AT2G13272, APD4, AT3G10986, GRP3S, AT2G14800,
AT2G44600, AT3G55890, AT5G26180, VAMP721, AT3G14970, AT5G44910, GLR2.9, ATL63, PP2-B8, DGAT3, AT4G34330, ABO6, SUS1, AT3G21790, AT3G22850, AT1G33420, AT1G10810, AT3G46050, AT1G18470, AT3G27600, AT1G26390, XCP2, AT2G15130, GolS1, AT3G56360,
AT5G64500, AT1G64065, AOX1C, PAP28, AT5G17190, AT1G66910, AT5G59530, AT1G02290, ACS2, AT5G65533, AT1G75600, AT4G01700, AT2G17670, AT5G50230, AT1G47885, AT4G33820, DSS1(V), BSK9, AT5G23390, AT1G64910, RAP2.4, AT4G24170, AT4G29710, AT2G46170, CYSA,
AT5G39000, AT4G18090, AT1G29720, AT1G21790, AT1G33820, AT3G62630, AT2G13630, AT4G22758, AT3G10430, CYP706A3, AT5G46450, AT4G07932, AT3G62010, ANAC087, AT5G13780, AT4G31398, AT2G07213, AT1G11850, AT1G24220, AT1G65032, AT2G20720, GSTU20, IGMT1, PDE247, AT3G25014,
FBH3, AT4G18900, AT3G28950, AT4G28430, AT5G54410, AT3G20220, AT4G37420, ILL5, AT2G23270, ftsh10, AT4G10010, AT5G27230, AT1G13670, GSL09, RUG3, ELF3, AT5G57570, AT3G16851, FRO2, TRM3, AT3G58930, AT2G31725, AT2G34480, AT1G12460, AT1G19930,
AT4G23900, AT3G29300, AT1G26320, AT2G01023, AT3G02820, RIC2, AT1G68850, AT3G52350, CYP76C4, AT1G24147, TT8, AT1G33270, GR-RBP5, AT1G61095, AT3G27880, AT3G13020, PGK, FACT, AT2G32910, AT3G22970, AT1G55040, AT3G21781, ABCG28, AT1G53625, SYP112,
AT3G21570, AT5G48710, AT2G29065, AT5G37160, AT4G26380, AT4G17700, AT4G08670, AT3G13061, ICK1, AT1G17620, AT1G28000, LBD38, KLCR1, AT3G45510, AT3G58420, AT1G29580, AT1G62820, RKD5, CYCA3;3, AT5G23490, MIF3, AT3G17265, AT4G13100, AT1G26400, AT3G24840,
ATL4H, CUL1, AT5G40180, AT1G59950, AT2G46490, AT5G61510, AT4G10440, AT1G78520, AT5G52690, AT1G48190, IAA15, AT3G44620, AT3G13882, AT1G10090, AT1G72220, AT3G18670, AT1G55460, AT5G62065, AT1G65130, AT4G23460, PLDALPHA3, AT3G21600, AT4G01130, AT5G52552, SCRL1,
DJ1A, SEC1B, AT2G01920, AT4G22460, PKT4, ROPGEF9, MGP4, AT3G43930, WAK5, ABCG2, AT3G09250, AT3G52760, CYP96A14P, Fes1A, PARC6, AT4G36470, AT3G60070, CRF8, SPS3F, NTH2, PYR6, AT1G52550, AT5G35230, AT2G18340, KCS19,
AT2G05060, AT1G26730, IRX6, AT1G71150, AT2G30840, AT4G19045, AT3G23255, AT5G62780, AT2G36940, AT3G51360, AT3G59240, LSF1, AT4G00780, EC1.2, AT1G08040, AT1G18265, AT1G30910, ABCI9, AT1G47800, BGLU46, MIR167c, TET13, AT5G37200, AT2G41445, ABCA11,
AT2G41150, AT1G75180, AT5G55660, TLP1, AGL103, AT1G58090, AGC1.5, CCL, AT5G16200, AT3G59080, AT3G02670, BAG2, AT2G01300, MLO14, AT1G32930, HB40, AT4G19830, NAC083, AT5G15390, AT1G24267, AT1G62680, MGE1, AT1G77550, AT1G20760, AT5G57760,
DAU1, AT1G21780, PERK11, AT1G18490, MAP65-2, GGPS2, AT5G57270, AT5G17930, RBL14, LAC17, AT3G61300, MAPKKK13, FIB1, AT1G50080, AT5G42510, JAL31, LRX1, AT1G01990, AT2G13900, AT1G46840, AT3G09870, AT2G18193, AT5G02610, AT2G29800, AT2G44390,
AT3G58820, AT5G10210, AT1G32710, AT2G23690, LOG3, AT5G39390, GLP10, AT1G80810, AT1G42980, TOM22-V, GSTU13, AT4G31010, AT5G24940, BAC2, UGT73C6, AT5G33421, MLH1, AT3G13800, AT5G61100, AT5G54130, AT1G44130, AT4G39110, AT4G27400, AGL50, ML3,
AT2G19210, ZCF37, CLE12, AT5G20000, AT1G20750, PIP2E, AT2G03565, AT4G13680, PIRL6, PnsL1, AT1G45238, CLE26, AT3G54520, AT1G64380, IMPA-1, AT4G11770, AT1G79910, AT5G17580, AT1G11520, XTR6, AT1G65907, AT3G58880, AT2G29780, NIC3, AT1G15860,
AT5G44375, AT1G23240, AT5G16900, AT1G20550, AT4G32790, AT1G05615, CYCP1;1, RL5, AT3G03460, AT3G27900, AT1G56400, HD1, CPK26, AT3G28580, AT5G54420, AT3G05620, AT1G02540, PRA1.A1, AT2G36540, AT3G09540, AT4G38560, AT1G28260, OFP17, TPPH, DSPTP1,
AT2G37660, AT3G15860, AT2G47010, EMB2271, AT1G64330, AT1G49870, AT1G61880, AT3G12775, IBR5, AT2G31335, AT3G19790, AT5G66890, AT5G64780, RAB28, AT4G08730, MYB67, AT3G27210, ARPC3, AT5G44590, TES, NAC073, AT2G24410, NDA1, AT1G12960, AT2G20805,
AT3G20720, AT5G30495, AT1G16950, OPT5, CER7, AT1G13920, WRKY45, AT5G54062, SRC2, GATA23, AT4G30380, PAP6, AT4G17210, AT2G33655, SCE1, AT4G15165, AT1G32780, AT5G42490, AT3G13310, AT5G35695, mtACP2, AT1G31710, AT5G54930, AT1G50890, AT5G46873,
AT1G10110, AT2G41178, AT4G29560, AT5G47440, AT2G37600, AT1G51970, AT3G58230, TPX2, GLR3.4, AT2G04795, PAP1, CKS, EXO70D1, UGT73D1, AT5G09940, AT5G61110, PPD5, ABC4, GNL1, AT1G51900, AT1G73340, PAB1, AT4G12545, 5-FCL, RLP54,
AT3G03845, AT5G01710, AT1G11240, AT4G11700, AT5G49780, AT1G14270, EMB2719, AT5G57565, AT3G16200, AT1G79640, AT4G33840, AT3G53980, ACR8, E13L3, AT3G46260, AT3G21130, AT5G24430, ABCG16, AT3G23420, Phox1, AT4G35655, AT5G25320, EXO70H6, AT4G40085, AT5G27395,
AT3G45935, AT1G19310, PUM22, PAE1, AT5G15260, AT5G49555, CIP4, ZR3, PTR5, AT2G19320, AT2G44580, AT1G66720, CLE43, AT1G07450, PUR7, RSH4, AT1G78265, AT3G54980, AT5G40450, CPL5, AT2G05810, AT1G56150, AT1G53800, AT2G26850, OFP11,
AT3G10460, HSFC1, AT1G35035, AT3G09950, AT3G06240, CPK31, AT5G10730, DMP7, BCA5, AT5G07140, AT1G66490, AT4G38410, AT5G67540, AT3G27865, AT2G34530, AT3G11780, ARI16, AT5G56370, AT1G18960, AT4G01023, MYB46, AT1G49405, AT4G33900, CYP705A8, AT2G32000,
AT3G18280, AT5G60320, AT5G07090, AT2G40815, AT3G54530, AT2G28970, NPY3, UMAMIT20, GRF7, AT5G37150, FAB1B, BLH6, CDR1, AT1G17145, GA3, AT3G48220, AT2G30505, HLECRK, AT1G71015, AT3G44400, AT5G65535, AT1G74220, AT5G10660, AT3G51915, AT5G09570,
AT5G37140, URH2, AT5G60080, AT3G01513, AT4G31130, AT2G33090, AT5G55150, AT3G61389, AT5G11820, AT1G19690, WRKY50, GSTU23, MAMI, AT3G26050, AT3G01560, AT2G35470, AT3G20966, AT5G62860, NTRC, AT1G77830, AT5G14495, AT1G30475, AT3G18120, SMO2-1, TBL19,
AT3G02420, AT5G38270, AT5G42010, AT2G24420, AT2G42330, CRF3, BBX9, AT5G25840, AT3G41979, FTSH12, AT3G09550, AT2G10560, AT5G12050, SUC9, AT3G12540, AT4G26350, AT1G49832, STP11, AT4G21700, AT4G21065, AT1G80230, emb2394, bZIP, NAC010, SAUR27,
CYP96A5, AT4G10530, GME, ERF73, AT3G12420, AT1G09820, AT1G24420, HR2, AT1G15190, AT4G16444, AT2G31850, AT4G38405, AT5G13340, TPR13, AT5G38650, HDG4, AT4G03620, AT2G15710, AT4G20362, AT5G04730, AT3G51220, AT1G43600, AT3G17845, ABCB4, AT5G38940,
AFP2, AT3G28980, AT5G61490, AT4G33170, AT4G37710, AT5G58210, LigB, RPN5B, AT1G09410, XIE, AT4G40000, AT5G38610, AT5G52880, RTM3, AT1G58122, RR17, AT3G53040, AT4G24310, AT1G60240, RLP7, AT2G31710, AT3G03930, AT1G64020, AGL105, AT2G25500,
CSLB02, SPL5, AT1G33290, AT1G54230, AT1G33490, AT3G52510, UF3GT, HDA2, C2, GSTU5, AT5G36260, AT5G03550, AT4G33920, GLIP1, AT5G51340, AT2G41330, SUC6, EMB3006, AT3G15180, BOR5, PDF1.4, AT1G70030, AT5G38850, BPC6, AT3G25570,
AT4G02655, AT5G12236, AT1G36922, AT4G18450, AT3G05170, MCC1, AT3G27835, AT3G20510, AT4G27390, AT3G11325, AT1G58602, ELC-Like, AT5G03810, WAK3, MAKR4, AT1G05270, AT4G05270, AT4G11410, RLP24, AT3G10680, FRS5, AT3G21680, HTB4, UPI, CPK16,
AT3G13062, PSRP5, AT3G09120, HSP23.6-MITO, AT4G37660, AT1G75720, AT1G15450, AT2G25565, OASA2, AT5G25430, AT3G11385, SK6, AT4G19720, AT4G28480, AT3G03405, ANX2, AT3G48210, AT2G16890, AT1G53930, AT5G37220, AT1G55660, AT3G24517, ADH1, AT1G27890, ZAT7,
AT2G24370, AT1G20800, CPK34, AT1G27480, AT2G30540, AT1G32470, AT1G06030, AT5G57535, CLL1, AT4G32930, AT5G47030, AT3G27770, AT2G38830, AT5G23535, AT5G18160, ENODL20, MIR830, AT5G54375, XT1, AT2G40240, AT3G57680, AT3G46500, AT3G14855, AT3G24250, SFH12,
AT5G16453, AT1G28281, AT3G01190, AT2G42485, AT1G10050, ORP1A, ASAT1, AT1G32250, AT2G39782, FLA2, AT3G63380, KCO1, AT1G26430, AT3G26855, AT3G08600, SUC8, AT3G14780, PARG2, AT4G17860, AT4G31330, NDB2, UGD2, TET5, AT5G56560, AT5G11130,
AT1G65150, NRPA2, CLE9, ATSUV3, CIP7, AT1G15800, AT5G25340, FBW2, TH1, AT4G01740, AT2G23100, AT3G02280, ALA2, MS2, UNE1, AT5G50290, AT1G21529, AT1G79390, SCP2, AT4G32510, AIP3, UGT75B1, AT3G42728, AT3G14170, AT4G09690,
AT3G05950, AT5G16330, AT5G02460, AT2G15325, MEE57, AT4G03200, AT2G42480, CYP96A4, LTP12, ATL1F, AT1G22660, AT2G37440, HB16, AT1G53370, AT1G74875, AT3G18180, AT2G39650, AT4G11400, BIR6, AT2G28315, AT1G52450, AT2G34238, AT2G40910, AT5G53240, HMT-1,
AT3G06640, AT2G32870, AT4G04980, ERO1, AT1G43610, AT5G22850, CRK27, AT5G04910, HGO, AT4G05260, AT1G13850, AT1G21990, AT5G09280, AT4G01330, AT4G02230, AT5G29210, AT2G47890, FLA11, AT3G09130, SVL4, AT3G19615, AT5G24316, AT2G23830, AT1G67020, AT5G52780,
AT2G38800, AARE, PIF7, TDX, AT2G33855, GSTU27, AT1G15180, AT2G35910, AT2G29040, LGT5, AT5G56520, ckl8, GEX3, AT3G16880, XGD1, AT4G26288, ARAC9, AT1G10340, AT4G00610, AT5G04000, AT4G27570, AT1G65140

Regulon: NAC6 binding targets
Family: NAC
Product: NAC domain containing protein 6
GEO sample: GSM1925584
